CALCA
Homo sapiens, Harmonizome dataset Pathway Commons Protein-Protein Interactions

calcitonin-related polypeptide alpha. This gene encodes the peptide hormones calcitonin, calcitonin gene-related peptide and katacalcin by tissue-specific alternative RNA splicing of the gene transcripts and cleavage of inactive precursor proteins. Calcitonin is involved in calcium regulation and acts to regulate phosphorus metabolism. Calcitonin gene-related peptide functions as a vasodilator and as an antimicrobial peptide while katacalcin is a calcium-lowering peptide. Multiple transcript variants encoding different isoforms have been found for this gene.[provided by RefSeq, Aug 2014] (NCBI Entrez Gene Database, 796)

Link: http://www.ncbi.nlm.nih.gov/gene/796
Set type: interacting protein
Association: protein-protein associations from low-throughput or high-throughput protein-protein interaction data
Measurement: association by data aggregation

Genes (7):
ATP2B4, BBS1, CALCRL, ECE1, CALCR, BBS4, ATP2B2
